Organism: Homo sapiens
Source: Probes & Drugs

Targets (4):
- HRH3 (histamine receptor H3): biochemical pActivity 8.17
- SLC6A2 (solute carrier family 6 member 2): biochemical pActivity 7.02
- SLC6A3 (solute carrier family 6 member 3): biochemical pActivity 6.72
- SLC6A4 (solute carrier family 6 member 4): biochemical pActivity 9.05

Compound: PD093352
